Organism: Canis lupus familiaris
Source: Gene Ontology annotations
Aspect: molecular function
Evidence codes: IBA biological aspect of ancestor; IEA electronic annotation

Genes annotated directly (1):
- DCP2 (decapping mRNA 2): enables, IEA; IBA

Genes annotated directly: enables, IEA (5):
- DCP1A (decapping mRNA 1A)
- DCP1B (decapping mRNA 1B)
- NUDT16 (nudix hydrolase 16)
- NUDT17 (nudix hydrolase 17)
- NUDT3 (nudix hydrolase 3)

GO term: 5'-(N(7)-methylguanosine 5'-triphospho)-[mRNA] hydrolase activity
Catalysis of the reaction: a 5'-end (N7-methyl 5'-triphosphoguanosine)-ribonucleoside in mRNA + H2O = a 5'-end phospho-ribonucleoside in mRNA + N7-methyl-GDP + H+.
Identifier: GO:0140933
Synonyms: m(7)GpppN-mRNA hydrolase activity
Parent terms: is a pyrophosphatase activity
